Organism: Mus musculus
Source: TFLink, small- and large-scale evidence (part 3 of 3)

Targets, continued:
Pdp2, Pradc1, Ghr, Ostc, Aff1, Sepsecs, Slu7, Trim30a, Utp20, Glis2, Paip2, Unkl, Usp38, Exoc5, Itpripl2, Inip, 1810062G17Rik, Lrrc28, Upf3b, Mrps6, Crcp, Bccip, Zfp277, Kcnd1, Mad2l1,
Luzp1, Fam120c, Cep104, Raver1, Chad, Snai1, Pecr, Rsrc1, Pcdh17, Pdia3, Glmn, Impdh2, Nup50, Qtman, Plod3, Stom, Cenpk, Dtx3l, C1qb, Exosc8, Zmynd10, Trmt10c, Atf7ip, Grik5, Gpr155,
Bzw2, C8b, Add1, Zfand1, Etfbkmt, Gtf2b, Tsnaxip1, Lfng, Hsd17b4, Ube2r2, Dctn5, Atat1, Phlpp2, Slc43a1, Itgb2, Sucnr1, Gnl2, Cdhr5, Gatd1, Marveld2, Yipf5, Btf3, Cimip3, Gpat4, Necab2,
Nudt12, Usp6nl, Sntb1, Pask, Cfap100, D930048N14Rik, Tmem94, Pde1a, Polr3gl, Pcsk6, Urm1, Dkk4, Commd6, Ccdc38, Srsf5, Cops7a, Maco1, Eprs1, B3galt6, Fbxl14, Znrf1, Dcaf8, Hnrnpk, Polr3a, Abhd16a,
Akt2, Pnpt1, Polr2k, Sdha, Hypk, Larp1, Arpc5, Fnbp1, Vamp8, Ercc2, Pex7, Ost4, Rnf20, Abhd11, C3, Eif5, Iqch, Pogz, Slc16a2, Ehd3, Tnfaip8, Id1, Il10rb, Rab40b, Epn1,
Fnbp1l, Ppp1r7, D16Ertd472e, Hycc1, Crlf2, Idh3b, Prpf40b, Gm17409, Tmem147, Ctbp2, Pias4, Cops2, Tm2d1, Kmt2d, Pigyl, Atp6v1c1, Zfp786, Zfp513, Dohh, Phc2, Hmgb1, Krt18, Ufsp1, Uba1, Atf6,
Nfya, Klhl15, Thra, Ccdc92, Mtnd1, Psmc1, Amdhd2, Acsl1, Mef2d, Mettl25, Zfp467, Iws1, Smad3, Bcas3, Chtf18, Pink1, Deptor, Zdhhc6, Pipox, Mtpap, Or5m9b, Pex11b, Gfm1, Ficd, Ube3a,
Alas1, Pcsk7, Gjb2, Setx, Lyn, Pkn3, Ybey, Dera, Usp48, St3gal2, Trappc9, Polg2, Mettl21a, Slc25a5, Slc44a3, Epb41l1, Oma1, Socs7, Nr4a1, Mxi1, Larp4, Ripk2, Ric8a, Brd10, Ltbr,
Phkb, Zbtb45, Mia2, Pdha1, Pik3c2b, Ckap2, Tradd, Rsph3a, Septin2, Rint1, Lrp1, Aqr, Tap2, Mid1, Tmem86a, Tlk1, Chtop, Slc66a2, Arhgap32, Pls1, Kdm8, Glyr1, Psip1, Amz2, Fancg,
Slc25a40, Mrpl10, Zmynd19, Psmg3, Gapdhs, Actg1, Serpine3, Erbin, Lgals12, Invs, Slc10a6, Comtd1, C1galt1c1, Hpdl, Plekhh1, Slc25a51, Mllt3, Cks1b, Fam199x, Sclt1, Nudt5, Atp11c, Gorab, Iqcg, Pear1,
Lrp3, Poglut3, Sgtb, Atxn1, Tspyl1, Actn4, Pus7, Eeig2, Isg20l2, Ckmt1, Rap1gap, Nfil3, Ccdc40, Amn1, Taf13, Tsen34, Tbx2, Ralb, Bmp10, Hsd17b13, Erg28, Gtpbp10, Igfbp7, Rbm25, Lysmd4,
Pigt, Cpeb2, Atp2a2, Zfp622, Slc39a11, Uimc1, Pus3, Efcab14, Sra1, Zhx1, Pfkfb1, Oard1, Mkrn1, Dcp1a, Mrps18b, Pex12, Slc5a3, Fam178b, F11, Ddrgk1, Pola1, Wdr18, Mbnl2, Ttc3, Pcbp1,
Dclre1a, Misp, Hopx, Nfyc, Rps5, Ly96, Pin4, Smchd1, Cnot4, Ap2a1, Prkaca, Ginm1, Stn1, Tbc1d9b, Bap1, Camkmt, Msrb3, Ntan1, Ddx42, Tomm7, Hps3, Tert, Arih2, Usp35, Mast1,
Filip1l, Baz2a, Mrpl2, Llph, Atxn7, Copb2, Pdzph1, Sned1, Ugdh, Yjefn3, Rad52, Plcxd1, Boll, Rab33b, Kiss1r, Sfpq, Srek1, Cblc, Man2c1, Eftud2, Ext1, Zbtb39, Rpl37, Cluh, Mre11a,
Lims2, Tbc1d31, Phf20, Efr3a, Aktip, Cnbd2, Acnat2, Fam221a, Ciao2a, Pigq, Slk, Triobp, Pmp22, Nucks1, Ttc41, Wsb2, Uchl3, Zfp609, Satb2, Tubb4b, Ube3c, Larp7, Vps26a, H2bc21, 6820408C15Rik,
Fam168a, Rplp0, Senp1, Anxa5, Cbx1, Tbccd1, Trim25, Frmd6, Jdp2, Dact3, Cenps, Ube2m, Zer1, F8, Comt, Hs2st1, Srpk1, Fyttd1, Capn1, Rubcn, Slc25a16, Alg9, Tle6, Znrf3, Cul1,
Svop, Cp, Vmp1, H3c1, Elp5, Grpel1, E2f5, Rnf167, Btbd1, Myo19, N4bp2, Snrnp27, Top3b, Socs5, Rnf6, C1qa, Pou6f2, Ubiad1, Ctsb, Maskbp3, Hyou1, Riox1, Rgs7, Ttc36, Ogfr,
Sdcbp2, Fbxo36, Mbd5, Ino80b, Poc5, Znhit1, Srd5a1, Dnajc21, Lmf2, Erg, Chtf8, Hs3st3b1, Kdm1a, Zc3h15, Rab22a, Rad23b, Endog, 2310022A10Rik, Dnai4, Ap3m1, Zfp963, Tnfsfm13, Uchl4, Cd46, Ing3,
Oplah, Irak3, Nup107, Opn3, Coasy, Osgep, Rgs9, Aga, Cacng2, Cop1, Vrk3, Siral2, Dnajc2, Plekhh3, Sdk2, Hps4, Gnptab, Utp4, Snhg16, Zfp382, Smad7, Entpd5, Abcg5, Oas1c, Dhcr7,
Hax1, Brca1, Spsb1, Rnf39, Slc39a6, Sult2a7, Sack1d, Asap3, Golga2, Celsr1, Gsk3b, Morf4l1, Ankhd1, Urod, Bbip1, Slc41a2, Timm21, H2ac11, Cklf, Sqor, Apeh, Kng2, Klk1b4, Tmx1, Aurkaip1,
Slc22a17, Tmt1b, Lyrm1, Eef1akmt3, Dmtf1, Glg1, Thrsp, Rab15, Tsen15, Pip5k1c, AW554918, Aldh16a1, Mesd, Atad2b, Fjx1, Polr1b, Lsm14b, Elavl1, Retreg3, Ephb1, Dnajc13, Pnpla7, Nob1, Inppl1, Usb1,
Lamb3, Ttc39d, Tnip1, Cramp1, Mapk14, Ccdc50, Tfip11, Kbtbd2, Gna12, Fgfr1, Slc12a5, Gdf9, Shoc2, Alg14, Flt3l, Slc9a1, Spin1, Mgat5, Eps8l1, Upp1, Usp14, Cyp2c29, H2bc12, Maged1, Ppp1r3f,
Cyp1a1, Grk5, Septin5, Txnl4a, Ciz1, Dmap1, Uevld, Apob, C2, Cited2, Tex14, Slc22a5, Ubap2, Prdm1, Grn, Pih1d1, Hectd2, Ttc1, Ubqln2, Sema4d, Fxr2, Sde2, Gm37240, Tifa, Ttll13,
Brcc3, Rpl10a, Ap3d1, Ermn, Nfrkb, Nedd1, Arhgap39, Tent4b, Podxl, Prepl, Rps21, Smim14, Dkc1, Kif2a, Dcakd, Ralgps1, Rdh5, Galnt10, Gm20503, Styk1, Nmt2, Acox2, Mup1, Pigm, Sdk1,
Gm28047, Ints14, Ubb, Rpap1, Nubp2, Pmm1, Cd9, Smc5, Naga, Hirip3, Coro2a, Ramp2, Mettl25b, Trp53bp2, Lmtk3, Wdr74, Rbms2, Ears2, Sdsl, Ogfod2, Gm26620, Tbcc, Chst8, Acox3, Ptges2,
Tbck, Cenpv, Arhgef12, Cntrob, St6gal1, Mrpl30, Cdc42bpb, Chsy1, Klhl7, Ranbp17, Tpst2, Maff, Calr, Akr1b7, Carf, Fam20c, Mavs, Serf2, Dnal4, Lsm3, Pm20d1, Pias2, Jarid2, D630039A03Rik, Kctd10,
Trib3, Scaf4, Uba5, Rras, Itch, Rnf170, Brd2, Aatk, Cib1, Bnip3l, Foxj3, Cfap52, Iqank1, Mlst8, Napa, Scn1b, Bloc1s6, Ap4m1, Uqcr10, Atp2c2, Spsb3, Tle1, Them4, Gm15737, Jmjd6,
Macrod1, Lyar, Taf1, Mis18bp1, Cxcl17, Sox5, Ttll12, Coil, Aarsd1, Trim14, Gng11, Strada, Chpf, Ric8b, Fbxo21, Erlin2, Tspan12, BC035044, Kif13a, Kif9, Plbd2, Brix1, Wrap53, Ube4a, Fan1,
Smg8, Poc1b, Tm9sf2, Aif1, Svip, Fbl, Prr13, Rps19bp1, Slc10a2, Mrps10, Abcc3, Zfp606, Poln, Txn1, Golt1b, Recql4, Tomm40l, Sec63, Txndc5, Ahcyl2, Pa2g4, R3hdm1, Fam110a, Vcpkmt, Tacc1,
1110004F10Rik, Naa30, Pfkfb3, Rab2a, Emc10, Dnajc24, Faap100, Nfxl1, Gm10941, Klf7, Nop53, Mrpl13, Rpl28, Gm10563, Fem1c, Stxbp1, Tpm4, Mt1, Psmg1, Moap1, Pdpk1, Nacc2, Cpsf7, Klrb1b, Adrm1,
Tmprss6, Spag5, Pigs, Clptm1, Fbxo30, Rrp7a, Cystm1, Rdh9, Pcolce2, Ctbs, Lmo2, Epb42, Osgin2, Fhit, Sp9, Rpp14, Hipk3, Slc30a5, Ces2g, Rrn3, Arid5b, Emc8, Sgk2, Shld1, Slc38a6,
Il6st, Sft2d1, Fbxo45, Babam2, Qtrt1, Fbxw4, Usp54, Pcdhgc3, Ctnnbip1, Hbs1l, Phactr4, Ndor1, Atp6v0a1, Pomt2, Chst13, Ier5l, Ano6, Cdk2, Slc23a1, Ca2, Rab6b, Piezo1, Ddx25, Ankrd6, Gimap6,
Slc15a4, Shprh, Atosa, Cyp2a12, Adam10, Lmo4, Fpgs, Ptpdc1, Srd5a3, Dhrs13, Tlk2, Rtl9, Cldn23, Nedd4l, Polr3f, Cuta, Zfp69, Hes6, Sart1, Snu13, Vps39, Cttn, Krt8, Raph1, Zbed6,
Nrbp1, Acot12, Stil, Gba1, Nr3c2, Aplf, Clstn2, Mrpl28, Itpr2, Fam107b, St3gal5, Mbtps1, Zfp516, Ep300, Zc3h6, Amdhd1, Gm27029, Exoc7, Asrgl1, Lrch3, Cmah, Tox2, Rrp9, Prkag2, Hgs,
Il22ra1, Aebp1, Pet117, Ap2a2, Prps1, Xpa, Ap1ar, Hspa14, Prodh2, Pex3, Med22, Rgs4, Mindy3, Prpf4b, Scimp, Calr3, Fn3k, Itga9, Lrrc18, Zfp942, Rufy1, Ndufa6, Mrps30, Enkur, Tbc1d12,
Sf3b6, Mvb12a, Mosmo, Washc1, S100a1, Gid8, Hyi, Cdca2, Srsf4, Rasal2, Rnpc3, Cdc6, Mpped2, Mrps2, Rnf217, Slc39a1, Rnf122, Ndufab1, Fam219b, Trp53inp1, Hdlbp, Ralbp1, Hoxa9, Ampd2, Zfand2a,
Ggh, Irs2, Ahsa2, Kpna2, Afm, Tmem126b, Sash1, Fzr1, R3hdm2, Wnt5b, Eif3j1, Myo15b, Hectd3, Galnt11, Pakap, Scg3, Coro6, Pcnp, Flad1, Abhd5, Haus5, Phtf2, Proc, Gchfr, Ptpn3,
Dsel, Cplane2, Rxra, Cyp4f16, Usp8, Nup35, Samd13, Smarcc1, Nek4, Eif4ebp1, Dld, Setbp1, Arhgap42, Fars2, Fdft1, Ahsg, Igsf8, Lman1, Zfp784, 4931422A03Rik, Pold2, Nadk, Jpt1, Ndufaf1, Mtf2,
Stard3nl, Hsd17b14, Sulf1, Sil1, Gbe1, Coq8b, Ssh1, Apbb3, Nr1h3, Gnas, Ppp1r13b, Cacna1a, Gatc, Kdf1, Fam133b, Aldh3b2, Bdnf, Fundc2, Mbd3, Cox5b, Ddb1, Parl, Setd3, Pnliprp1, Abca8b,
Anp32e, Parn, Cox7b, Coro1b, Zfp341, Gm20521, Mmab, Prcp, Rigi, Rplp2, C730034F03Rik, Mfsd6l, Gorasp2, Usf1, E2f3, Olfml2b, Mycbp2, Mtx3, Pi4k2a, Rnf26, Cyth4, Zfp653, Lsm8, Chuk, Rnf135,
Hrh2, Gxylt2, Gpr137c, Elf2, Wdr7, Trmt1l, Hsf4, Yif1b, Cyp2j5, Plag1, Ppp1r15a, Arhgap21, Cdkl3, Cep170b, Cdc50a, Tmem169, Skida1, Ptgr3, Hlcs, Zc3hav1, Gnaq, Slco3a1, Ezh2, Ppp2r2a, Sf3a2,
Myo7a, Ntn4, Tmem171, Zbtb40, Zbtb44, Hexb, Disp1, Zfp729a, H2ac6, Hp, Abcb4, Ppp2r5b, Pdia4, Stradb, Atp5mk, Xrra1, Phyhd1, Ip6k1, Dmac2l, Banp, Zfp706, Tspan15, Rexo1, Cyp3a59, Lnpep,
Slc4a4, Cstf2, Cers3, Eef1akmt1, Acsm5, Slc17a5, Rnf38, Rc3h1, Nek11, Pgam1, Maf1, Rragb, Gm5617, Arhgef19, Rpl26, Sec24a, Herpud1, Bicdl1, Casp2, Sfi1, Prep, Pbld2, D5Ertd579e, Foxa2, 1810049J17Rik,
Alg12, Ddhd2, Rap1a, Prickle2, Gtpbp1, Pcyt2, Lrp8, Rgs10, Arhgef26, Picalm, Nktr, Ndufb6, Fhod1, Xkr8, Rab27a, Acly, Dnai7, Zfp105, Atxn7l3b, Rps15a, Mast3, Fbxw9, Zfp212, Gna13, Magi1,
Pfdn2, Zzz3, Hdac4, Eapp, Ptprm, Pgm3, Cutal, Cc2d2a, Cyp2d10, Madd, Impa1, Top2b, Tuft1, Trmt11, Mtrf1l, Mecom, Gm28043, Ccdc122, Cyp2c54, Gpr180, Nabp1, Ppox, Hook3, Ago2, Fhip2a,
Rragd, Slc10a1, Lrtm2, Rbm38, Pgs1, Ston1, Tmc6, Nags, Metap1, Prlr, Ppm1b, Rapgef1, Brd4, Plscr3, Otud3, Szrd1, Nr2c1, Efcab7, Lgalsl, Lin54, Tent5b, Dmgdh, Trmt9b, Wrnip1, Uros,
Pabpc4, Psma4, Slc37a3, Dnajc14, Cpsf6, Pola2, Atp6ap1, Polq, Kdm3b, Foxred1, Phf21b, Cops7b, Oaz1, Myef2, Tlr4, Flot1, Opa3, Nf2, Morc2a, Fip1l1, Gprasp3, Tpx2, Prdx1, Ssrp1, Mrps11,
Fgg, Il1a, Rhobtb1, Dhx40, Pot1b, Prpf18, Amotl2, Slc35f5, Arl13b, Ppp1r21, Kdm5a, Psmd2, Eef1b2, H6pd, Stk35, Sema6c, Zcchc14, Stau1, Lzts3, Brd3, Mcm2, Pklr, Gm20695, Serpina5, Zcchc7,
Ldlr, Cxcl10, Bach1, Pemt, Apoc4, Pigc, Zbtb25, Cpeb4, Zmat1, Gskip, A730061H03Rik, Acat3, Ptp4a2, Cxcl1, Krcc1, Spred2, Slfn9, Meis1, G6pdx, Gnl1, Zbtb8os, Syf2, Rasl11a, Zfp688, Lrif1,
Fam53a, Gm10644, Polrmt, Gosr1, Hnrnph3, Cryl1, Med31, Smad2, Smyd5, Nol9, Sacm1l, Cox15, Pate2, Csrnp2, Slc41a3, Gart, Mrpl49, Fbxw7, Selenbp2, Rnf145, Mrpl38, Mob2, Per3, Elmo2, Prickle1,
Sec23b, Pah, Ep400, Slc9a5, Sap30bp, Trrap, Morn1, Snx18, Tsc22d3, Paqr7, Wwc2, Ubap2l, Gm29609, Osbpl8, Tox4, Ap2b1, Wdr75, Bcl2l13, Tmed6, Hsdl1, Pde4b, Selenot, Emd, Sat1, Ccser1,
Rprd2, Gtf2h5, Rab3ip, A530084C06Rik, Slc2a5, Zmynd12, Tbc1d19, Dop1b, Uap1, Fndc3b, Mthfr, Zfp763, Acat2, Park7, Selenoo, Svil, Rnf215, Ptp4a1, Rex1bd, B4galnt4, Zfp868, Yrdc, Lrrc42, Rsrc2, Arl6ip4,
Hey2, Wnt7a, Atad1, Nt5c2, Bcap31, Dock4, Cdk2ap1, Arih1, Mrm1, Primpol, Rdh7, Csnk2a2, Sdhaf3, Arhgap6, Rfxank, Frmd5, Tfr2, Camkk2, Lonp2, Lrrc47, Cd22, Gmeb2, Stra6l, Trap1, Sesn2,
Dlx1, Rgl1, Adh5, S100a10, Lamtor2, Bin1, Ggt6, Etfb, P2rx5, Ascc3, Mterf2, Trip13, Chmp1a, Lrrfip1, Cdh5, Wdr38, Etfrf1, Lyrm7, Wdr89, Mapk15, Col5a1, Tmem107, Stx1a, Abtb2, Appbp2,
Snx27, Skic3, Tns3, Katnal1, Cdc5l, Zbtb16, Fank1, Kank1, Tmem86b, Mkks, Cchcr1, Wasf2, Abhd2, Slc33a2, Tshz2, Cbl, Dstn, Acad12, Dusp3, Clcn3, C2cd2, Ern1, Barhl1, Ndufs6, Zbtb47,
Rpn2, Gsto1, Bcar3, Rassf3, Homer3, Fam131a, Timm10, Ppp3r1, Mfsd12, Zscan29, Ap1s2, Pitrm1, Thrb, Ccdc71, Shroom2, Edem3, Ints5, Tpt1, Cdc42ep5, Rtl6, Zmiz2, Hyls1, Bcs1l, Prelp, Relch,
Slc26a1, Myl12a, Depdc5, Nectin3, Pcnx3, Tmem132a, Otop2, Mars1, Herc2, Ccnt1, Alyref2, Hdac10, Dnajb12, Dhfr, Zeb1, Scamp1, Nmnat1, Pura, Ndufb8, Zfp746, Api5, Cyp46a1, C1s1, Cpxm1, Angel1,
Wdr82, Six5, Ddx55, Mycbp, Zfp821, Rnaseh2c, Aph1a, Wdcp, Pde4c, Ankra2, Daam1, Rps20, Usp45, Pip5k1a, Csad, Ptdss1, Fzd2, Pcgf5, Rpl35, Nipsnap1, Birc6, Tomm6, Vps36, Eaf1, Rasa1,
Fv1, Arfgef3, Taf9, Adamts10, Maf, Cmtr1, Acot8, Ap1g1, Crbn, Prex2, Tubgcp4, Pheta2, Atrx, Ugt2a3, Fam3c, Mepce, Cpq, Bbs10, Fastkd2, Lrriq3, Sema6a, Tor4a, Parp11, Ptma, Cyp2f2,
Gpr108, Ptges3, Sec14l2, Ankrd33b, Arhgef10l, Egf, Cpne1, Jcad, Ugt2b34, Mcmbp, Nr2c2ap, Bax, Phlpp1, Pigo, Cdk13, Vrk2, Aldh1a1, Pdrg1, Arhgap24, Il11ra1, Ranbp3, Fam222b, Map3k15, Ctns, Tbc1d30,
Aaas, Trp53rka, Rab9, Rrm2b, Cfap410, Arhgap10, Rabepk, Xrcc4, Evpl, Stk25, Ehmt2, Chd8, Klhdc7a, Mlxip, Adar, Bivm, Lpcat3, Ccnt2, Fdx2, Dtx4, Slc1a4, Pelo, Fchsd2, Rab5a, Lipt2,
Pafah2, Rela, Serpina3g, Zfp532, Preb, Ocel1, Kdelr2, Arrdc2, Ankmy2, Ncln, Csf1, Cbx4, Lyrm4, Serpina1b, Arl3, Osbpl9, Rps8, Tmem102, Id2, Rundc1, Ston2, Gtf2f2, Pex5, Gm5148, Prkab1,
Gpx4, G2e3, Bsdc1, Hid1, Sc5d, Tmcc3, Plekhg3, Tax1bp3, Fau, Ormdl1, Exosc5, Slc7a6os, Ubald1, Mark3, Garem1, Mpp7, Naca, Acap2, Nrp1, Cmbl, Lrig3, Uvrag, Tctn1, Rb1cc1, Trappc1,
Scgb2b3, Ube2d1, Pierce2, Mmp14, Gstm7, Zcchc2, Tmem240, Cox10, Agfg2, Niban2, Irf1, Sbno2, Pla2g6, Phkg1, Rrh, Chek1, Usp31, Slc35e1, Mup3, Acrbp, Phka1, Cic, Thoc1, Cul5, Stim2,
Ppp1r12b, Atp10d, Ksr1, Cdc14a, Chm, Akirin1, Mrpl11, Fmr1, Ccno, Sh2d4a, Akap1, Hnrnpa3, Pafah1b1, Mrpl50, Rhoq, Atad3a, Sez6, Stat6, Klhl6, Lyset, Dcp2, Zfp87, Add3, Tgfbr2, Nr1i3,
Dlec1, Hnrnpr, Psmd4, Exoc6b, Ttll4, Snx7, Aste1, Ldlrad3, Opa1, Gstm4, Ces2e, P3h1, Ranbp3l, Gabrr2, Ube2k, Amer3, Cd28, Tbc1d8, Cd160, Baiap2l1, Malt1, Pdxk, Ces1d, Rbm26, Zfp1003,
Hmgxb3, Bcl6, Atp7a, Zbtb26, Fiz1, Alad, S1pr2, Tbpl1, Arg1, Msrb1, H3c2, Proz, Ska3, Zfp36, Acsm1, Adamts9, Celf1, Pde3b, Sptlc1, Fcgrt, Leng8, Cabp2, Srrm3, Ces1e, Trappc2,
Cfhr4, Cecr2, Itpr3, Snupn, Bcl10, Eloc, Rab17, Tomm20, Wbp4, Eps15l1, Mindy4, Ccny, Hsp90ab1, Gpd1l, Slc35a2, Rbm48, Fos, Samd4, Usp16, Tsku, Dclre1c, Prkd3, St13, Miip, Dnajc10,
Psd4, Bltp1, Atp13a1, Dguok, Mzf1, Siah1b, Proser1, Hsd17b8, Cep57, Cyb5b, Lpar1, Ninj2, Cyp4f15, Sh3rf1, Echdc3, Clk4, Baiap2, Cox4i1, Casp8, Cacul1, Igsf5, Mettl14, Hs6st1, Pofut4, Map2k3,
Gabpb1, Nvl, Cog5, Chchd1, Sec14l1, Ttc34, Cdc45, Cldn15, Fbxo22, 1600014C23Rik, Exph5, Per2, Mctp2, Hipk1, Mcu, Tcta, Clk2, Srl, Psmd6, Olfm1, Abca7, Actr8, Notch1, Kcng2, Arhgdig,
Terf2ip, Tyw5, Kcnk6, Ranbp1, Gtf3a, Sms, Eif2a, Gbp7, Tnrc18, Glt8d1, Cyp2d9, A630076J17Rik, Rpl34, Copb1, Phax, Lpin3, Cnot8, Vopp1, Fam124a, Whamm, Bmyc, Ccng2, Foxd2, Zfand5, Fcgbpl1,
Bmp2k, Slc44a1, Snx1, Gmds, Celf2, Cisd3, Zfp704, Poldip2, Tbrg1, Ift57, Angptl3, Ttc13, Zfp260, Snrpd3, Emg1, Pdia5, Garre1, Acmsd, Sh3bgrl, Abhd18, Fhdc1, C1ra, Ash1l, Synj1, Naa50,
St8sia6, Ifit3, Nckap5, Hmces, Fbxo41, Sh2b3, Nab2, Adamts1, Hivep3, Cobll1, Gdi1, Galt, Ptk2b, Adprhl1, Etl4, Xk, Pgap3, Git1, Eif2b3, Cpt1b, Rbfa, Smndc1, Fosl2, Crebl2, Tmem198,
Epb41l4b, Eci1, H2-T24, Fkbpl, Zfp595, Scaf1, Mknk2, Ndufs7, Got1, Ttr, Chmp4b, Phf7, Ergic3, Slc12a2, Cdkn2b, Psmc3, Hars2, Zfp719, Smpd4, Golim4, Plce1, Sar1a, Gm42957, Lrrc8d, Zfp558,
Vwf, Tmem41b, Psma3, Lmbr1l, Mtmr3, Plagl1, Lipe, Zfand4, Zdhhc8, Rangap1, Qng1, Kctd2, Tor1b, Rps7, Ddost, Ppip5k2, Cenpp, Ythdc1, Pak1ip1, Exosc3, Catsper2, Cpn1, C2cd2l, Gdpgp1, Orc4,
Gas1, Myo5a, Zfp729b, Med15, Myadm, Dnajc4, Mcm7, Rab2b, F11r, Rnaseh2b, Gm1110, Mical2, Brk1, Ccdc90b, Las1l, Rpl29, Mrpl15, Fahd1, Cth, Crls1, Med16, Atp5f1b, Map2k4, Ccdc61, Schip1,
Nt5e, Nprl3, Ebp, Gadd45a, Whr1, Lrfn1, Ablim3, Arid3b, Dram1, Snap29, Osbpl5, Osbpl2, Lbr, Lmcd1, Upk1b, Sod1, Phb2, Ddi2, Crybg2, Slc25a10, Acat1, Hpx, Zfp202, Alyref, Rfx5,
Spcs1, Cox19, Polr2g, Itsn1, Irf8, Gm5475, Hdac7, Apool, Mcrip1, Ppp4r2, Mylk, D8Ertd738e, Syt14, Fzd5, Pip4k2a, Rhbdd2, Meaf6, Edf1, Tuba8, Slc20a2, Map7d1, Tprg1l, Lclat1, Arpc3, Mageh1,
Crybg1, Rfng, Vps8, Aloxe3, Dagla, Mecp2, Mbd2, Gpi1, Nod1, Thbs3, Trp53rkb, Rpsa, Efna1, Cnst, Zfp217, Cdyl, Macir, Hnrnpm, Septin4, Ddah1, Abcb10, Bpnt2, Rnf213, Thumpd3, Dhx37,
Bag1, Cyp39a1, Tc2n, Lrp10, Efnb1, Fa2h, Cnot6, Xrn1, Anapc5, Shcbp1l, Hmgxb4, Fam91a1, Ap4b1, Por, Adamtsl5, Zfp82, Ppp1r3c, Lin7c, Ift22, Xpo1, Ppdpf, Otulinl, Dhx32, Paip1, Hnrnpu,
Usp42, Grb7, Slc7a7, Uso1, Spmip7, Fbxl20, Bcl2l11, Tec, Zfp839, Taf1a, Tm2d2, Mid1ip1, Sinhcaf, Lrrc41, Rapgef2, Mogs, Zcchc24, Angptl4, Shkbp1, Or52n4, Foxp2, Tmem51, Itprip, Parp3, Rpf1,
Polr3e, Gbp10, Rcbtb1, Eps15, Lgi4, Limk1, Med28, Mysm1, Ift25, Pcgf3, Nln, Cfap20, Trim59, Erap1, Mbl1, Pus10, Atp5mg, Qrich1, Eid2b, Smc4, Pik3r3, C2cd3, Skp2, Asb1, Tmem135,
Ppig, Gpd2, Nek3, Ssbp2, Aven, Lsg1, Caprin1, Ablim1, Lrwd1, Akt1, Fam32a, Robo1, Orc3, Arl15, Serpina1a, Nub1, Map3k10, Tmem184a, Ly6g2, Nr4a2, Mtarc1, Ntmt1, Tmem184b, Cul9, Vcl,
Bak1, Ptov1, Limk2, Supt5, Dip2b, Sh3pxd2b, Esrp2, Asxl2, Ptpn23, Gsr, Ulk1, Inhca, Eny2, Fst, Tmem123, Sgms1, Chmp3, Prkar1a, Fgb, Sumf1, Rdh11, Clcn2, Gm26596, Keg1, Btbd7,
Wipf3, Gm10643, Kat2b, Gch1, Vcpip1, Pcbp4, Als2, Ankrd46, Dlc1, Best3, Adcy10, Tom1l1, Cped1, Hdgfl3, Foxk1, Tmbim4, Rpap2, Snapc1, Sirt5, Ajuba, Zc3h11a, Lcmt2, Psmd12, Copg1, Usp10,
Pikfyve, Ykt6, Mlh1, Snai2, Epn3, Fbxl19, Mafk, Cd93, Ccz1, Nuak1, Pfkfb2, Eif2s1, Plekhb2, Adcy9, Ccnf, Rnasek, Arhgap11a, Klhl18, Spa17, Exd1, Mpst, Tut4, Junb, Eef1a1, Eif2b1,
Rps3a1, Hsd17b3, Ppp1cb, Cmc2, Hsd17b11, Tcp11l2, Ubr1, Abl2, Ralgapa2, Zmpste24, Srpra, Lrr1, Bdh2, Fmo1, Mbtd1, Zfp874a, Abhd4, Tsc22d4, Wdsub1, Ift52, Setd2, Foxs1, Rbm7, Cep120, Dbf4,
Pwwp2b, Arl14ep, Stau2, Esco2, Ndfip2, Fam227b, Dhx16, Vti1a, Igf1, Zkscan3, Eif3f, Kyat3, Mxd1, Resf1, E4f1, Cdca5, Lasp1, Fam76a, Ubr2, Toe1, Gtf2i, Arhgap29, Cct2, Unc50, Terf2,
Asgr2, Baz1b, Adra2b, Gtf3c6, Rps23, Wdr26, Gata4, Stat3, Enpep, Prcc, Snx17, Ypel1, Ptpn13, Gpc6, Lcn2, Ints8, Poldip3, Ppp3cc, Smad5, Gsta3, Ints1, Hamp, Tmem259, Asxl1, Arhgap26,
Atp11b, Stk40, Emc6, Ecpas, Phykpl, Azin1, Enpp3, Coa7, Tmem8b, Brpf1, Gm10722, Ehbp1, Plekhg5, Eif3b, Prkag1, Pwp1, Fez2, Sf3a3, Tbc1d1, Ttc7, Pgap4, Klhl42, Palb2, Dixdc1, Pros1,
Plekhf1, 2010315B03Rik, Inpp1, Usf3, Gpr6, Chac1, Arpc1b, Avl9, Rps6ka3, Pla2g2c, Pglyrp2, Pex11g, Chaf1b, Lipc, Tprkb, Fam234a, Mdn1, Ndufs8, Nop16, Cant1, Cers2, Snrpf, Cdo1, Tatdn3, Usp12,
Rheb, Ppp6r1, Clybl, Cyp2c70, Rgma, Ppp4c, Lif, Mlph, Gm10190, Ppm1k, Prr12, Ugt2b1, Arhgef39, Mlkl, Dnajb2, Fam220a, Crot, Kbtbd3, Usp22, Wasf1, Cspp1, Prdx2, Jpt2, Cdk20, Kazn,
Glb1l2, Abcc2, Birc3, Metap2, Cep78, Lekr1, Axin1, Xpot, Fam149a, Sh3bgrl3, Mageb3, Strip1, Ttc8, Sun2, Slc5a6, Dab2ip, Ntaq1, Clcn6, Mcm6, Ankle2, Cox7a2l, Mief1, Ndc80, Mrm3, Paxbp1,
Ecsit, Tmed7, Atrn, Dnal1, Snapc2, Spice1, Atg9a, BC029722, Lrpprc, Riok3, C1rl, Rhobtb3, Evi5l, Ube2ql1, Dll1, Lrp11, St3gal3, Ttf1, Aldh7a1, Map3k4, Atl3, Isca2, Mrpl42, Elp1, Nod2,
Atp2b1, Snx8, Actr3, Tspan33, Lgals9, Ddx39b, Mapk4, Serpina7, Icmt, Zfp668, Klf16, Ktn1, Cnpy2, Reln, Osbpl1a, Il4ra, Aacs, Eif2ak2, Zfp35, Ifit2, Klc2, Cask, Chaf1a, Acss2, Esrra,
Dido1, Eaf2, Gm43552, Col25a1, B4galt4, Itgal, Lgi3, Snx19, Serpine1, Rasgrp3, Casz1, Bco2, Spata17, Galns, Nasp, Sgk1, Lsm11, Haao, Sugp2, Fbxo11, Mynn, Ido2, Tbc1d5, Ift88, Eif3c,
Tmem158, Tbc1d10b, Zfp395, Tcerg1, Golga3, Abcf2, Pja2, Fkbp15, Hecw2, Ccdc86, Zc3h13, Hmgn1, C2cd5, Pdpr, Tmem80, Cfl2, Gcc1, Mon1b, Lrrc8b, Slc37a2, H2ac23, Dcaf6, Abca1, Asns, Sema4b,
Psmd8, Epb41l2, Ndufb3, Ppme1, Snapin, Pgam5, Ppp1r13l, Trmt5, Tmem50b, Cfap57, Ubash3b, Acaa1b, Gzf1, Mob3b, Glyat, Sufu, Kalrn, Gne, Pde12, Rad9b, Myl6, Mrpl40, Tgds, Fam8a1, Camta1,
Sass6, Fbxl5, Bok, Bloc1s1, Arid2, Slc6a8, Dynll1, Vps72, Slc6a13, Ppp2r5e, Mpzl1, Pax5, Pdcd5, Katna1, Gstp1, Ccne1, Nipbl, Mrpl21, Selenbp1, Col4a1, Mef2c, Cndp1, Sltm, Obi1, Pgd,
Ehmt1, Lpin1, Gm826, Mta3, Nlrx1, Acy1, Cox7a2, Sun1, Xpo4, Neu2, Tbxa2r, Inpp5a, Grsf1, Kbtbd8, Map3k1, Max, Insig2, Tubg1, Mllt6, Rbm12, Emc3, Adcy8, Reps2, Slmap, Ppp1r16a,
Ark2n, Cyp4f13, Aasdh, Krr1, Treh, Ugt2b38, Adgrf1, Rif1, Snd1, Zkscan8, Tmub1, Atp1b1, Tmem35b, Upb1, Ncbp2as2, Diaph1, Hebp2, Slc45a3, Trak2, Rnf125, Tbx3, Pex14, Rnd2, Lcat, Rbm11,
Fbf1, Mcm10, Galnt1, Ap5s1, Ckap2l, Vdr, Cnmd, Pdzk1, Gramd1a, Ppcdc, Med13l, Tapbp, Cox6b1, Vrk1, Myo9a, Zbed4, Gnpda1, Slc43a3, Mbnl1, Tgs1, Exosc10, Liat1, Yy1, Farp2, Ube3b,
Mbd6, Sema3b, Adh1, Sumo2, Cnnm2, Rnf31, Mapk8, Acsf2, Kctd6, Exoc3l4, Eif3d, Chic2, Lonrf2, Taok3, Lmnb1, Nop2, Tnpo3, Lamtor3, Acp5, Uqcr11, Angptl8, Itm2b, Ctdnep1, Itpkb, Suox,
Grcc10, Coro7, Omd, Slc6a21, Ubc, Arfrp1, Zc3h4, Cbarp, Wdr41, Thada, Nbr1, Mgat1, Pom121, Atg16l1, Tbk1, Cib4, Pitpnb, Arpc5l, Akap11, Fkbp11, Odr4, Vwa8, Tpd52l1, Ssna1, Kcnj10,
Fam47e, Gpalpp1, Lats2, Ube2b, Ctbp1, Lrrc8a, Steap1, Tmem167, Wdr47, Mvk, Lemd2, Crebrf, Eid1, Ppm1f, Armc6, Ankrd22, Fam72a, Srp14, Ogt, Armc1, Mdc1, Ppil4, Cav2, Hint2, Pgrmc1,
2410002F23Rik, Amfr, Actl6b, Ggnbp1, Kmt2b, Slc35f6, Ddx19b, Lgals8, Wwtr1, Ap3s1, Lrig1, Zfp11, Cideb, Rhbdf2, Herc3, Ten1, Arpc1a, Tex15, Phf23, Ncam1, 6330409D20Rik, Stk3, Afg3l2, Ddx60, Rsl1d1,
Selenow, Ubl7, Zfp410, Ndufa13, Vipas39, Cc2d1b, Slx1b, Dclk3, Tspear, Cep83, Ifitm3, Sf3b1, Hlf, Traf4, Rbm4b, Kctd7, Dpp7, Mtfr2, Zswim4, Pias1, Tamalin, Rad21, Tent2, Dbil5, Btg2,
Rab3a, Rbm33, Birc2, Aup1, Tmem203, Nomo1, Cdca7, Rnf187, Gclc, Micu1, Ddx47, Mtmr11, Gm28051, Smarcc2, Fth1, Necap2, Tti2, Mnat1, Gm5464, Triap1, Dsp, Ube2q1, Laptm4b, Nup37, Rab11a,
Pex6, Zfp24, Noxo1, Dipk1a, Acad10, Lrrc40, Jph1, Mapkap1, Pabpn1, Sppl3, Fam114a2, Tmem106b, Khk, Asb13, Tmem129, Stxbp4, Smpdl3b, Igf2bp2, Sprtn, Batf, Selenof, Zpr1, Tmbim6, Cdc16, Cpox,
Fancc, Raf1, Fbxo10, Dhx15, Cfap54, Sec24c, Ddx20, Slc31a2, Tmem60, Utp14b, Ank3, Fam111a, Hmga2, Gid4, Lpar3, Rusf1, Mgme1, Psmc6, Acot4, Gstcd, Pnrc1, Dph1, Cept1, Phlda1, Ppm1l,
Atp6v1b2, Dtl, Prmt5, Mrpl24, Rab3gap2, Vps26c, Acadm, Prex1, Smlr1, Sod2, Ckap5, Stoml2, Syt3, Ggcx, Rab3gap1, Abcc4, Sec62, Uqcrc1, Ndufaf4, Arhgap17, Cs, Pank1, Gm21974, Vps37b, Pigg,
Mims2, Gak, Haus6, Psmc4, B4galt2, Kctd9, Abcd2, Hexim2, Mettl23, Lcmt1, Akap9, Kif23, Pop5, Luc7l, Vps35l, Adgre4, Slco1a4, Gsta4, Bahd1, Cyp2c40, Glrx5, Rab11fip1, Cers6, Pot1a, Yy2,
Set, Lypla2, Ube2j1, Sfswap, Shox2, Ilf3, R3hcc1, Ccnb1, Cyp2e1, Coq3, Garin5a, Marf1, Psme4, Tbc1d22b, Bckdk, Agmat, Qsox1, Scai, Rnf2, Pan2, Spout1, Kcnab3, Tmem229b, Polr2m, Phyh,
Kctd21, Arsk, Tdp1, Trim41, Tbc1d9, Gmfg, Rhebl1, Lhfpl3, Naprt, Sgms2, Lrrc24, Stam, H2ac7, Rnf44, Gnl3l, Atxn3, Tubgcp5, Wapl, Gas2l1, Med27, Cyp17a1, Erc2, Pm20d2, Magoh, Cog1,
Clip2, Apoc2, Creg1, Baat, Ccne2, Ppp4r4, Chd1l, Map3k14, Ank1, Pafah1b2, Cox5a, Rgs3, Gfus, Topbp1, Entpd1, Mrpl1, Ccin, Arhgef40, Ufm1, Btbd3, Gtf3c5, Rbm19, Otulin, Ing2, Phldb2,
Ccnc, Lgals3, Cyc1, Dazap2, Nemp2, Spry2, Pogk, Serinc3, Anks3, Guf1, Cnot11, Tmem68, Tnrc6c, Map4k1, Sdad1, Sucla2, Ilk, Hao1, Strbp, Kifc1, Lzic, Drg2, Agpat1, Qdpr, E2f7,
Gm43738, Sem1, Bcl2l1, Commd5, Rpl7a, Plk2, Clmp, Dnase1l2, Mme, Papola, Atxn7l1, Ryk, Slc35g1, Lsm4, Pxt1, Rpl36, Cxcr3, Wwox, Fmnl3, Man2a2, Gtpbp3, Sephs1, Rbm12b1, Borcs5, Derpc,
Ss18l2, Ascc2, Ppp6c, Il17rc, Pkn1, Mamstr, Armcx5, 6430550D23Rik, BC049762, Rpl14

Transcription factor: Ncoa2 (nuclear receptor coactivator 2)
